# ureter

Organism: Drosophila melanogaster
Source: Alliance of Genome Resources curated wild-type expression

Proximal segment connecting a pair of Malpighian tubules to the alimentary canal. The ureter is surrounded by longitudinal and circular muscles.

Genes expressed here (1):
- Alp4 (Alkaline phosphatase 4): (adult stage, in situ reporter) PMID:10628988; (adult stage, in situ reporter) PMID:9144216

Further genes annotated to more specific terms (7):
- Cyp28d1 (Cytochrome P450 28d1)
- for (foraging)
- Lkr (Leucokinin receptor)
- NAAT1 (Nutrient Amino Acid Transporter 1)
- Irk1 (Inwardly rectifying potassium channel 1)
- Ac76E (Adenylyl cyclase 76E)
- Irk3 (Inwardly rectifying potassium channel 3)

Identifier: FBbt:00005793
Parent terms: is a Malpighian tubule segment
Child terms with annotated genes: embryonic/larval ureter (5); adult ureter (3)
